PPL (Homo sapiens): relations recorded in MSigDB transcription factor motif sets

PPL has its expression controlled by CEBPA; CEBPB; DDIT3; GATA1; HIF1A; HLF; PAX4; TP53.